Organism: Homo sapiens
Source: Rat Genome Database disease ontology annotations
Evidence codes: IEP expression pattern; ISO sequence orthology

Genes annotated directly (5):
- CCL20 (C-C motif chemokine ligand 20): IEP PMID:23371320
- CXCR2 (C-X-C motif chemokine receptor 2): severity, ISO PMID:12847259
- MIR146A (microRNA 146a): exacerbates, ISO PMID:24967703
- NOD2 (nucleotide binding oligomerization domain containing 2): ISO PMID:21387014
- PLAUR (plasminogen activator, urokinase receptor): IEP PMID:19461880; ISO PMID:19461880

Further genes annotated to more specific terms (5):
CCL2 CD40 CD40LG CXCL8 IL1B

Disease: Lyme disease
A primary bacterial infectious disease that results in infection, has material basis in Borrelia burgdorferi, which is transmitted by blacklegged tick (Ixodes scapularis) or transmitted by western blacklegged tick (Ixodes pacificus). The infection has symptom fever, has symptom headache, has symptom fatigue, and has symptom skin rash called erythema migrans. If left untreated, infection can spread to joints, the heart, and the nervous system.
Identifier: DOID:11729
Synonyms: Bannwarth syndrome; Bannworth's syndrome; Lyme arthritis; Lyme borreliosis; neuroborreliosis; neurological Lyme disease
Parent terms: is a primary bacterial infectious disease; is a Tick-Borne Diseases; is a Borrelia Infections
Child terms with annotated genes: Lyme Neuroborreliosis (5)
